Organism: Mus musculus
Source: Enrichr library MGI Mammalian Phenotype Level 4 2024
Set type: genes associated with a phenotype
Resource: http://www.informatics.jax.org/

Genes (10):
- Dst (dystonin)
- Dzip1l (DAZ interacting protein 1-like)
- Hectd1 (HECT domain E3 ubiquitin protein ligase 1)
- Itgb1 (integrin beta 1 (fibronectin receptor beta))
- Otx2 (orthodenticle homeobox 2)
- Pitx2 (paired-like homeodomain transcription factor 2)
- Pitx3 (paired-like homeodomain transcription factor 3)
- Ptpn11 (protein tyrosine phosphatase, non-receptor type 11)
- Ranbp1 (RAN binding protein 1)
- Zic2 (zinc finger protein of the cerebellum 2)

Set: Abnormal Eye Distance/ Position MP:0001299
